Organism: Rattus norvegicus
Source: Gene Ontology annotations
Aspect: biological process
Evidence codes: IEA electronic annotation; ISO sequence orthology

Genes annotated directly (4):
- Klf2 (KLF transcription factor 2): involved in, IEA; ISO
- Vegfa (vascular endothelial growth factor A): involved in, ISO
- Mir92a2 (microRNA 92a-2): involved in, ISO
- Mir92a1 (microRNA 92a-1): involved in, ISO

GO term: cellular stress response to acid chemical
Any process that results in a change in state or activity of a cell (in terms of movement, secretion, enzyme production, gene expression, etc.) as a result of a disturbance in cellular homeostasis caused by the chemical structure of the anion portion of a dissociated acid (rather than the acid acting as a proton donor). The acid chemical may be in gaseous, liquid or solid form.
Identifier: GO:0097533
Parent terms: is a stress response to acid chemical; part of cellular response to stress; part of cellular response to acid chemical
